# gga-miR-140-5p

Organism: Gallus gallus
Source: miRDB v6.0
Method: targets predicted by MirTarget, scored from 50 to 100; a score above 80 is most likely real

Predicted targets, score 80 to 90 (53):
ABCG1, ACBD5, ANKRD44, BBTN1, CAPZA1, CDIN1, CTNND2, CYP39A1, DCAF10, DDRGK1, DDX3X, DPY19L3, ENPP2, ERBIN, F2R, GALM, GNA12, GPCPD1, LCOR, LOC100857744, LOC107049018, LRRC2, NUP58, PDGFRA, PIK3AP1,
PIN1, PNPLA2, PRL, REM1, RNF180, SELENOI, SFXN1, SLC24A3, SLC25A13, SLC38A2, SLC7A7, SNN, SNX2, SPAG6, STAG1, STC1, TBC1D9, TENM2, TGFBR1, THOC2, TP53INP2, TRAFD1, TSPAN17, TTYH3, USP34,
VAT1L, ZC3H6, ZMYM4

Predicted targets, score 90 to 100 (16):
- SIAH1 (siah E3 ubiquitin protein ligase 1)
- STAG3 (stromal antigen 3)
- CPA2 (carboxypeptidase A2)
- UNC5D (unc-5 netrin receptor D)
- OGT (O-linked N-acetylglucosamine (GlcNAc) transferase)
- WIF1 (WNT inhibitory factor 1)
- PPP1R2 (protein phosphatase 1 regulatory inhibitor subunit 2)
- SKIV2L2 (Ski2 like RNA helicase 2)
- ROR1 (receptor tyrosine kinase like orphan receptor 1)
- WDR5B (WD repeat domain 5B)
- MMD (monocyte to macrophage differentiation associated)
- DAZL (deleted in azoospermia like)
- POP5 (POP5 homolog, ribonuclease P/MRP subunit)
- ADAMTS12 (ADAM metallopeptidase with thrombospondin type 1 motif 12)
- DPP6 (dipeptidyl peptidase like 6)
- AGMO (alkylglycerol monooxygenase)

Transcript models since retired from RefSeq, score 80 or more (47):
- XM_004935284
- XM_004935286
- XM_004937090
- XM_004937093
- XM_004937096
- XM_004940143
- XM_004940831
- XM_004949410
- XM_015275684
- XM_015275685
- XM_015275686
- XM_015277437
- XM_015278625
- XM_015278958
- XM_015280557
- XM_015280558
- XM_015280559
- XM_015280560
- XM_015280562
- XM_015281327
- XM_015281331
- XM_015281364
- XM_015282845
- XM_015283026
- XM_015283921
- XM_015284633
- XM_015286152
- XM_015286512
- XM_015286513
- XM_015289410
- XM_015290033
- XM_015291390
- XM_015292417
- XM_015293588
- XM_015293589
- XM_015293590
- XM_015295006
- XM_015295007
- XM_015295008
- XM_015295009
- XM_015295010
- XM_015295011
- XM_015296374
- XM_015296375
- XM_015296998
- XM_015296999
- XM_015301814
